alpha-2A adrenergic receptor binding
Canis lupus familiaris, Gene Ontology annotations

Binding to an alpha-2A adrenergic receptor.

Identifier: GO:0031694
Parent terms: is a adrenergic receptor binding
Aspect: molecular function
Evidence codes: IEA electronic annotation

Genes annotated directly (1):
- APLP1 (amyloid beta precursor like protein 1): enables, IEA
